Organism: Mus musculus
Source: Mouse Genome Informatics, Mammalian Phenotype annotations of single-gene genotypes

Genes whose perturbation gives this phenotype (1):
- Pxn (paxillin): Pxn<tm1Smth>/Pxn<tm1Smth> PMID:11784865

Phenotype: absent cardiogenic plate
absence of the splanchnic mesodermal thickening which forms cranial and lateral to the developing neural plate; normally, angiogenic cell clusters (aka angioblastic cords) located in a horse-shoe shape configuration in the cardiogenic plate coalesce to form the right and left endocardial heart tubes which then fuse in cephalo-caudal direction to form a single primitive heart tube
Identifier: MP:0012499
Parent terms: is a abnormal cardiogenic plate morphology
